N-acylphosphatidylethanolamine metabolic process
Canis lupus familiaris, Gene Ontology annotations

The chemical reactions and pathways involving N-acylphosphatidylethanolamines. An N-acylphosphatidylethanolamine is a phosphatidylethanolamine substituted at nitrogen by an acyl group.

Identifier: GO:0070292
Synonyms: N-acylphosphatidylethanolamine metabolism; NAPE metabolic process; NAPE metabolism
Parent terms: is a phosphatidylethanolamine metabolic process
Aspect: biological process
Evidence codes: IBA biological aspect of ancestor; IEA electronic annotation

Genes annotated directly (2):
- PLA2G4E (phospholipase A2 group IVE): involved in, IEA
- PLAAT3 (phospholipase A and acyltransferase 3): involved in, IEA

Genes annotated directly: involved in, IBA; IEA (5):
PLAAT1, A0A8I3N3D5, PLAAT4, PLAAT5, NAPEPLD
